Organism: Rattus norvegicus
Source: miRecords validated targets

Validated targets (2):
- Cacna1c (calcium voltage-gated channel subunit alpha1 C): PMID 21098446
- Cacnb1 (calcium voltage-gated channel auxiliary subunit beta 1): PMID 21098446

microRNA: rno-miR-328
